Signature: Breast_Kim04_273genes
Species: Homo sapiens
Database: GeneSigDB
Description: SuppTable 4. The HCC-associated signature (273 genes).
Tissue: Breast
Study organism: Human
Platform: Custom cDNA Array
Source paper: PMID 14768006, SuppTable41

Genes (205):
ALDH8A1, KCNA6, TRIM8, SERPINC1, CLEC4F, OCRL, FCGRT, ELF3, BCHE, GSTO1, CAT, POLD1, NEDD4, ACACB, FGL1, PALS2, TLR2, C9, MYO1B, KDM7A, HAL, SLC35B3, MDM4, RAB6A, H3-3B,
SCP2, PCTP, BAZ2B, PHYH, TPT1, NDUFC1, ACMSD, HDAC6, CFAP65, H4C11, DEPDC1B, DECR1, PRPF38B, UBE2F, APLP2, MFN2, MORF4L2, EPHX2, KCNJ8, PDK2, TPST1, SLC10A1, SEC23A, MSH2, ZNF114,
PGRMC1, C8A, KIAA0930, C1S, PCK2, VMA21, ANKRD10, NRGN, RBMS2, PPP1R18, PURA, CP, SRP54, MRPS22, RAB14, IMPA1, GARS1, TCEA2, PKD1, F8, CACNB2, LIPA, CPB2, DAB2, NUP62,
HBG1, TSPAN14, LCMT1, GTF2A2, ADK, ATP7A, MTDH, SELENOP, ST3GAL2, PNPLA4, FGB, SHPRH, YWHAG, ACADL, IGFBP1, MRPL43, IL1RAP, FABP1, NDUFS1, SF3B1, DYRK3, SRD5A2, SERPINA1, SORD, ANXA7,
PSME3, TMEM94, ENO1, RPL7A, PYGL, C5, MAP3K2, GC, CCDC8, TPD52L1, MAP7, PPP1CA, C6, APMAP, CRHBP, RPS3, HLF, SCD, ENC1, PNN, ITIH3, CUL3, SLTM, FAM219B, RPS5,
HPS3, SNX31, SLC30A1, ETFA, LDHA, ABCA1, NAT2, PCDH17, CLDN4, GHR, ETFDH, SNPH, SLC2A2, TMPRSS6, TMEM116, GTF2E2, ALYREF, ETV1, KCND3, TGOLN2, MPZL1, SLC17A5, HSD17B4, SMAD4, MRC1,
CD5L, PGM1, RABEPK, MMP25, DUT, MED19, TRIP13, PISD, POU1F1, PRAF2, SLC31A2, ALB, MARK2, LCP1, PON3, NR1I2, KBTBD12, ZNF781, RNF13, ACAT1, GPBP1, BZW1, ORM1, PRKAR2B, FNBP1L,
RAB3IL1, SPAG7, RPS7, TAT, MERTK, METTL18, ACADM, IL18R1, ERP44, KRT1, PDPK1, DSE, MINDY1, NUFIP2, FBXO46, PTPRS, TDO2, INPP5D, ASNSD1, PLXNB1, NAT1, LSM6, PRKCI, MTHFD1, CFB,
SNX1, LAMP2, HADHB, ZFHX3, PAK1
